Organism: Rattus norvegicus
Source: Rat Genome Database disease ontology annotations
Evidence codes: IAGP association of genotype and phenotype; ISO sequence orthology; ISS sequence or structural similarity

Genes annotated directly (5):
- Edar (ectodysplasin-A receptor): ISS from MouseDO
- Eda (ectodysplasin-A): ISO from ClinVar PMID:10951256; ISO PMID:31028034; ISS from MouseDO
- Edaradd (EDAR associated via death domain): IAGP PMID:22013926; ISO from ClinVar PMID:20222921
- EdaraddswhKyo: IAGP PMID:22013926
- Traf6 (TNF receptor associated factor 6): ISS from MouseDO

Further genes annotated to more specific terms (6):
Kdf1 Cst6 Nfkbia Lef1 Ikbkg Mvk

Disease: hypohidrotic ectodermal dysplasia
An ectodermal dysplasia that is characterized by malformation of ectodermal (skin, hair, teeth and sweat glands) structures including hypotrichosis (sparseness of scalp and body hair), hypohidrosis (reduced ability to sweat), and hypodontia (congenital absence of teeth).
Identifier: DOID:14793
Parent terms: is a hypohidrosis; is a anodontia; is a ectodermal dysplasia; is a hypotrichosis
Child terms with annotated genes: ectodermal dysplasia and immune deficiency (2); ectodermal dysplasia 15 (1); ectodermal dysplasia 12 (1); ectodermal dysplasia 11A (1); ectodermal dysplasia 11B (1); ectodermal dysplasia 10A (2); ectodermal dysplasia 1 (2); ectodermal dysplasia 10B (2); Ectodermal dysplasia 17 with or without limb malformations (1)
